# N-acetylglucosamine kinase activity

Organism: Xenopus laevis
Source: Gene Ontology annotations
Aspect: molecular function
Evidence codes: IEA electronic annotation

Catalysis of the reaction: N-acetyl-D-glucosamine + ATP = N-acetyl-D-glucosamine 6-phosphate + ADP + H+.

Genes annotated directly (1):
- nagk.L (N-acetylglucosamine kinase L homeolog): enables, IEA

Identifier: GO:0045127
Parent terms: is a carbohydrate kinase activity
